Transcription factor: MAPK3 (mitogen-activated protein kinase 3)
Species: Homo sapiens
Database: TFLink, small- and large-scale evidence

Targets (81):
ABCA7, ACTB, ACTG1, ANXA2, B2M, BKGD, C11orf98, C5orf24, CARS2, CD55, CD68, DNAJB1, EEF1A1, EIF4A2, EPN1, ERCC1, ESRRA, EXOSC6, FLOT1, FOSL2, GPX1, GRAMD1B, H2AC11, H2AC12, H2AC20,
H2BC11, H2BC12, H2BC21, H4C1, HNRNPA1, HOOK2, HSPA1A, HSPA1B, HSPA8, IER2, IGF1R, IKBKB, ING1, IQCN, JUNB, KIF22, KRT8, LDLR, MAN2C1, MAT2A, MFSD11, MFSD12, MIDN, NR4A1, NR4A2,
NUP214, PATL2, PGP, PKM, PLSCR1, PPIA, PRDX5, RBCK1, RBM4, RCC1, RGL2, RPL13A, RPL8, S100A11, S100A16, SAT1, SFPQ, SGF29, SLC20A1, SLC38A2, SLC50A1, SNAPC5, SOD2, SRSF2, STX10,
TPM4, TPT1, TRMT112, TTC21A, VMP1, ZC3H12A
